Organism: Homo sapiens
Source: singleCellBase
Tissue: Brain

Markers, PMID 32424074 (4):
- CALB1 (calbindin 1)
- LMO7 (LIM domain 7)
- NECAB2 (N-terminal EF-hand calcium binding protein 2)
- PCP4 (Purkinje cell protein 4)

Cell type: Purkinje cells, Brain
Papers: Single-cell-resolution transcriptome map of Human, chimpanzee, bonobo, and macaque brains
